# centromeric outer repeat transcript-derived siRNA absent

Organism: Schizosaccharomyces pombe
Source: PomBase single-locus phenotype annotations

An RNA metabolism phenotype observed in the vegetative growth phase of the life cycle in which small interfering RNA transcripts derived from the centromere outer repeat region are absent.

Genes whose perturbation gives this phenotype (15):
- ago1 (argonaute): ago1-D580A (amino_acid_mutation, Not assayed or wild type, gel electrophoresis) PMID:16931764; ago1delta (deletion, transcript expression level) PMID:20211136; ago1delta (deletion, gel electrophoresis) PMID:16931764
- arb1 (argonaute inhibitor protein 1): arb1delta (deletion, Chromatography) PMID:17310250
- cdc20 (DNA polymerase epsilon catalytic subunit Cdc20): cdc20-P7 (unknown, transcript expression level) PMID:21725325
- chp1 (heterochromatin (HP1) family chromodomain protein Chp1): chp1delta (deletion, transcript expression level) PMID:19362535; chp1delta (deletion, transcript expression level) PMID:20211136; chp1-E23V (amino_acid_mutation, Not assayed or wild type, transcript expression level) PMID:19362535; 4 more
- clr4 (histone lysine H3-K9 methyltransferase (Suv39) Clr4): clr4delta (deletion, transcript expression level) PMID:18345014; clr4delta (deletion, transcript expression level) PMID:20299449; clr4delta (deletion, transcript expression level) PMID:22895252
- dcr1 (dicer): dcr1delta (deletion, transcript expression level) PMID:20178743; dcr1delta (deletion, Other) PMID:27738016; dcr1delta (deletion, transcript expression level) PMID:21725325; 4 more
- dri1 (RNA-binding protein involved in heterochromatin assembly Dri1): dri1delta (deletion, transcript expression level) PMID:33693625
- dsh1 (protein dsh1): dsh1delta (deletion, transcript expression level) PMID:22895252
- ers1 (RNA-silencing factor Ers1): ers1-C62 (amino_acid_mutation, Not assayed or wild type, transcript expression level) PMID:22474355
- hsp90 (Hsp90 chaperone): hsp90-A4 (amino_acid_mutation, Not assayed or wild type, gel electrophoresis) PMID:29866182
- mas5 (DNAJ domain-containing protein Mas5): mas5delta (deletion, gel electrophoresis) PMID:29866182
- prp16 (ATP-dependent RNA helicase Prp16): prp16-2 (partial_amino_acid_deletion, Not assayed or wild type, transcript expression level) PMID:28231281
- rdp1 (RNA-directed RNA polymerase (RDRC) Rdp1): rdp1delta (deletion, transcript expression level) PMID:20178743
- stc1 (CLRC complex-Argonaute linker protein Stc1): stc1delta (deletion, transcript expression level) PMID:20211136; stc1delta (deletion, transcript expression level) PMID:23613586; stc1-deltaZF2 (partial_amino_acid_deletion, Not assayed or wild type, transcript expression level) PMID:23613586; 1 more
- tas3 (RITS complex subunit 3): tas3delta (deletion, transcript expression level) PMID:20211136

Identifier: FYPO:0002835
Synonyms: centromere outer repeat transcript-derived siRNA absent; centromeric outer repeat transcript-derived siRNA absent during vegetative growth; centromeric outer repeat transcript-derived siRNA undetectable; siRNAs homologous to outer repeats absent; siRNAs homologous to outer repeats undetectable
Parent terms: is a centromeric outer repeat transcripts absent; is a decreased centromeric outer repeat transcript-derived siRNA level; is a siRNA absent from cell
